domainmediated
Homo sapiens, Harmonizome dataset GeneRIF Biological Term Annotations

Set type: biological term
Association: gene-biological term associations from literature-supported statements describing functions of genes
Measurement: association by literature curation

Genes (34):
- ADRA1D (adrenoceptor alpha 1D)
- APP (amyloid beta precursor protein)
- APPL1 (adaptor protein, phosphotyrosine interacting with PH domain and leucine zipper 1)
- APPL2 (adaptor protein, phosphotyrosine interacting with PH domain and leucine zipper 2)
- ATP2B4 (ATPase plasma membrane Ca2+ transporting 4)
- CHN1 (chimerin 1)
- CXCR2 (C-X-C motif chemokine receptor 2)
- CXCR4 (C-X-C motif chemokine receptor 4)
- F10 (coagulation factor X)
- F8 (coagulation factor VIII)
- FBXO7 (F-box protein 7)
- FGA (fibrinogen alpha chain)
- GRB2 (growth factor receptor bound protein 2)
- ITCH (itchy E3 ubiquitin protein ligase)
- MAP3K7 (mitogen-activated protein kinase kinase kinase 7)
- MDC1 (mediator of DNA damage checkpoint 1)
- NFKB1 (nuclear factor kappa B subunit 1)
- NFKBIZ (NFKB inhibitor zeta)
- NHERF1 (NHERF family PDZ scaffold protein 1)
- NOX1 (NADPH oxidase 1)
- PACSIN1 (protein kinase C and casein kinase substrate in neurons 1)
- PLK1 (polo like kinase 1)
- PSMF1 (proteasome inhibitor subunit 1)
- RAP1A (RAP1A, member of RAS oncogene family)
- RAPGEF3 (Rap guanine nucleotide exchange factor 3)
- SH3PXD2A (SH3 and PX domains 2A)
- SHANK2 (SH3 and multiple ankyrin repeat domains 2)
- SNTA1 (syntrophin alpha 1)
- SNTG2 (syntrophin gamma 2)
- SNX33 (sorting nexin 33)
- SNX9 (sorting nexin 9)
- TIRAP (TIR domain containing adaptor protein)
- TJP1 (tight junction protein 1)
- TNFRSF10D (TNF receptor superfamily member 10d)
